Organism: Drosophila melanogaster
Source: FlyEnrichr library GO Biological Process GeneRIF Predicted zscore
Set type: genes predicted for the term from their co-expression with genes already linked to it

Genes (61):
AGO2 Akt aop babo Cdc42 chic cora cpa CrebB Csk dl ex Ge-1 hep Hrs ImpL2 Jra kay Kdm2 ken kibra l(2)gd1 loco Moe mop
mthl5 Myd88 Myo31DF mys Pabp2 Pak3 Pat1 Pi3K92E puc Rab6 raw Rel Rip11 rols RtGEF S6k sau scaf sd sktl SMC1 Socs36E spi sqh Src42A
stac Stam tara tsh ttk Vang wge wgn Xbp1 Xrp1 yki

Set: cellular response to gamma radiation (GO:0071480)
